Organism: Homo sapiens
Source: DIANA-TarBase v9

Targets supported by HITS-CLIP (15):
- AMOTL1 (angiomotin like 1)
- ZNF697 (zinc finger protein 697)
- ZNF624 (zinc finger protein 624)
- BHLHE40 (basic helix-loop-helix family member e40)
- MAPK6 (mitogen-activated protein kinase 6)
- TM9SF3 (transmembrane 9 superfamily member 3)
- CKMT1A (creatine kinase, mitochondrial 1A)
- ZNF595 (zinc finger protein 595)
- AARS1 (alanyl-tRNA synthetase 1)
- RCC2 (regulator of chromosome condensation 2)
- FUCA2 (alpha-L-fucosidase 2)
- FNDC3B (fibronectin type III domain containing 3B)
- UBE2B (ubiquitin conjugating enzyme E2 B)
- TMED2 (transmembrane p24 trafficking protein 2)
- ARL15 (ARF like GTPase 15)

microRNA: hsa-miR-511-3p
